# 18400362-Figure2b

Organism: Homo sapiens
Source: Harmonizome dataset GeneSigDB Published Gene Signatures
Set type: PubMedID
Association: gene-PubMedID associations by PubMedID of publication reporting gene signature
Measurement: association by data aggregation

Genes (20):
C1GALT1C1, CUL4B, GLUD2, IL13RA1, LAMP2, LONRF3, MCTS1, NDUFA1, NKRF, PGRMC1, RNF113A, SEPTIN6, SLC25A5, SNORA69, STEEP1, TMEM255A, UBE2A, UPF3B, WDR44, ZBTB33

Study: PMID:18400362
Link: http://genesigdb.org/genesigdb/signaturedetail.jsp?signatureId=18400362-Figure2b
